Transcription factor: HOMEZ (homeobox and leucine zipper encoding) (part 2 of 3)
Species: Homo sapiens
Database: TFLink, small- and large-scale evidence

Targets, continued:
MSI2, ZNF200, DRC12, GPR155, SLC17A1, PSAP, EIF4G3, IARS1, PIP4P2, WDR59, CEP164, AKAP7, PKN1, OBI1, GAPDH, ANAPC7, PLEKHM1, HERPUD1, TLL2, SUPT5H, ALDH1B1, C5orf34, ZNF286A, PER2, KGD4,
ZC3H7A, RPL37, LPIN2, WSB1, SELENOI, SNRPG, CIB4, IFRD1, PPRC1, MAPRE2, CCT6B, TK1, ZNF491, RAB12, SLC39A8, NLE1, SLC35G2, MTERF4, EBF4, PDE7A, ZNF587B, CCND1, RBKS, PDRG1, LIN7A,
STOML1, OSMR, ALOX12B, MED22, TIPIN, BCL6, PON2, KBTBD3, CCS, PRKCH, METTL13, TBCD, NEK7, PSORS1C1, NR2F6, PDSS1, VASP, TNRC6C, RHOJ, KDELR1, AUNIP, PCCB, TRAPPC6B, GSTM2, FANCA,
XPO6, ITGA1, IGDCC4, ANKRD39, NDUFS3, DYNC2I1, ATMIN, TOMM34, CACNA1D, SDHD, ASPSCR1, SLC60A2, RIF1, SH3D19, P2RX6, BRPF3, NNT, VSTM2A, TBX6, CENPU, WDFY1, AP3M2, MKRN2, EIF4EBP3, LRRC37B,
APOH, SMC1A, TMCO1, FOXA1, INTS3, EIF5B, MAPK14, ARFGAP1, NDUFS2, GEMIN6, MTX2, WNK4, GMDS, DAB1, GRIN2C, CDK9, RFXANK, RBM4B, TIGD5, TMEM126B, NGLY1, FAM47E, BCL2L13, MAPKAP1, CDC42SE2,
FAM219A, FAM133B, ZNF142, TAF1D, IFNGR1, C9orf72, SIPA1L1, ASB16, CASP10, YIPF4, CUTA, EIF4E1B, THUMPD3, ZNF529, PTER, MAN2C1, PIK3CA, DNAAF4, FCHSD2, RHOT2, TXNDC11, RAD50, ALPL, TMEM208, ING3,
IER5, NCOA4, MPC1, SDHAF3, FARP2, TMEM200A, USP13, GADD45GIP1, SNRPA1, ASIC1, C1D, DAB2, TIMM8B, ANKRD34A, ADGRA3, ARID5A, TPH2, RNF8, PCBP2, TENT5B, ADIPOR2, ORC1, ABHD18, THAP5, PLPP6,
RAB21, CDC14A, EEF1A1, TAX1BP1, NFE2L2, SULF2, GPR19, ERLEC1, POLR1G, CLMN, VPS51, CDC20, LHFPL4, SINHCAF, TLX2, DIP2B, XRCC4, RABGGTA, PRSS23, CA13, MTG1, LCN8, SLC34A1, PIK3C3, ELAC2,
NDUFB2, MIS12, ORC3, SH3PXD2A, CAB39, FBLL1, CCDC174, SAFB2, DIO1, KLRG1, ADSS2, DMAP1, WTAP, RHOB, NARS1, SERGEF, ASB6, SCG2, ZKSCAN8, SLC22A25, BAMBI, CTSB, SACK1D, PRIM1, SH3KBP1,
IL5RA, A2M, ITGB2, ARV1, FZD4, FLNA, BUB1B, MTHFS, PPP1R42, ARMH1, BROX, DHX33, AUP1, LIPT1, MRFAP1, ADGRF3, CADPS, CARD16, EIF4A1, HMGN3, POT1, CHURC1-FNTB, POLR2K, PLAT, GPATCH2L,
FMNL3, COA1, ERRFI1, RPF1, WWOX, PAFAH1B1, LRBA, IDH3A, FAM193B, USP24, PTCH1, UNKL, H6PD, CTDSP2, SPOCK2, EXOSC7, SLC7A11, RMDN2, POLD3, ZNRF2, PCDHB11, PLAC1, RGL2, ALDH5A1, HDAC5,
CCDC88B, GMNN, PRDX3, FBXO33, NOC4L, PIGG, RBM15B, PDCD2L, COL5A2, LTBP4, GIPR, THADA, GPALPP1, MRPS35, PRR15, ANKRD20A4P, GLYR1, TM9SF4, FAAP20, TUBA4A, MRPS28, TMEM44, ZNF484, ACOT13, PPOX,
HIPK1, ELL2, ZMPSTE24, SERPINE1, TBC1D23, PPARGC1A, RND3, DUSP10, TMEM255A, HINT1, DCP1B, CYTH2, MGA, VAX2, PLAG1, PEX19, TMEM106B, VIRMA, SPMIP6, AHCYL2, SERINC1, PKIG, NFYC, ZFPM1, PRRG1,
PPP1R3G, ARPC5L, ARL2, WDR53, CAMKMT, TEP1, MXRA7, BOLA3, RALB, HTRA2, SYS1, ATP1A1, RTN3, KLHDC9, MRFAP1L1, CETN2, SPTBN4, HEATR5A, ELOB, EEFSEC, ERI2, NAT9, LLGL2, PSMD14, PCNA,
QRICH1, ZNF600, DERL1, ENO3, AHNAK, ZSCAN10, CYP27A1, KCNQ2, LZTS3, TTC39C, HPX, MFAP3L, TMED10, MAOA, USP48, CUX1, SEC62, AMER3, CCT6A, DNAJB5, RPS9, ZNF343, BRI3, FAM162A, SLC35H1,
H4C1, TGOLN2, NOL10, MIB1, TRAK2, AURKAIP1, ZBTB26, PTPRH, TIGD2, ERMARD, PABPC1, STIL, ANXA10, FPR1, ACSM1, KIF9, SERPINA7, EIF2B5, ALDOC, CCPG1, CHML, CDK7, ZNF321P, FRMD3, NAGLU,
PMM1, LTBP3, THOC3, MYDGF, RRBP1, LSM5, RACGAP1, IRAK4, PDCD2, TBCK, KCNB1, PHKB, ALDH2, MEPCE, TSPAN4, COX6C, SLC51A, RDH13, DGCR8, NIPSNAP2, TCTA, STMP1, DBT, CLN5, BCAT1,
MICOS10, CHURC1, SEC23IP, ATG10, NOL7, RAB3IL1, SPATS2, RBM6, PHF3, GTF3C5, IL17RC, DEF6, CIRBP, DNMT3A, CPA3, IDH1, A1BG, HECW1, UTP6, ARSB, PPIL3, AOPEP, SPTSSA, NUDCD3, DNAJC27,
HEMK2, CT45A10, TIMM13, EIF2B1, BRWD1, DDX5, DR1, HTR1A, BARHL1, TRIM28, JPT1, COIL, FOXN3, ATP5F1C, GABBR1, CCDC86, APPL1, MED27, APOO, NSUN2, AUH, ALMS1, PIWIL2, PYCR1, ELOA2,
MYO6, CPLANE1, SELENOS, SHLD2, PLEKHG3, GRN, SLC45A4, ZNF408, LTV1, SNX13, BRD10, RBFOX2, ZNF219, PHC2, UPF2, CENPB, C6orf120, SCAMP4, HNRNPH3, NSMCE4A, ACP1, FAM135B, DCAF16, RSRP1, IL1RN,
TRDMT1, STARD13, CFL1, RASL11B, SC5D, ROBO1, ZNF225, ZNF8, PDK4, GNAI3, MRPS27, DESI2, RAD9A, SIL1, CPN2, NUP153, VAMP3, ESPN, C1orf122, CNOT2, ZZZ3, ELMOD2, SIX4, HNRNPR, RNF41,
ARHGEF28, UACA, ATP6V1C1, SCAMP5, PANK1, CRIP1, TIMM10, MASP2, CHCHD7, GPCPD1, CPT2, C9orf78, SENP2, KDM6B, TMEM91, RRAGB, PGM2, CREB1, ACTL6A, ARK2N, TRMT6, ADAR, POLR1E, ZCWPW2, CEP68,
TMBIM1, KLHDC10, ADCY10, NT5DC3, ZNF79, GGA2, PPP2R2A, RPS5, ITK, MYLIP, RSU1, STEAP1, SYT11, PRSS12, COPA, BCKDHB, SLC22A11, EEF2KMT, MSANTD4, CCDC14, EIF4ENIF1, EDF1, CNOT10, TPT1, TMEM121,
BHLHE40, RIC1, CTDP1, TMEM42, LCP2, GORAB, BCL6B, PPM1J, MON1A, AKAP9, UBE2D3, FLOT1, RAD1, CEBPD, PLXND1, DOP1A, API5, C1QBP, MYPOP, COX15, AKAP12, NUP160, SUZ12, PPP1R21, TRAPPC11,
GAA, CPSF4, NFE2L3, FGFR2, TXNL4B, EHD2, TM2D2, PALM2AKAP2, AP2A2, HRAS, MMUT, MAPK13, TRAM1, MCM2, MRPS16, PARP16, HHATL, CRLS1, MTHFD2, STMN1, SMAP1, CHD2, GIT2, COMMD6, DTX4,
TSPAN31, SLC38A2, MYSM1, USP40, TFE3, FASTKD4, PHF1, BTRC, TAF1B, SLC30A5, IFT140, IVD, PRDX1, INHBE, AGBL5, PARS2, VMP1, ATP11B, CMSS1, MFSD8, TMEM102, CARINH, BTBD7, INF2, F3,
PUS10, CCNI, PRMT9, WASF1, OXLD1, CPSF6, ACAD9, SRSF5, SCG5, LYST, MED4, TOB1, ABHD10, DNAJC12, SAT1, ACER2, MAN2A1, GADD45B, PARG, LPIN3, SELENOM, PPIG, ITGA2B, MFSD1, GNA12,
TNKS, MPHOSPH10, CLK3, RBPJL, MLLT3, IFI35, SGCE, AMER1, NFATC4, PHOSPHO2, FBXL9P, RBSN, APPBP2, DOCK6, PEX1, ZSCAN30, VOPP1, P2RX7, ERBIN, METTL21A, SIRT5, PHTF2, ELL3, ACP3, INO80B-WBP1,
FPGS, IQCH, PIGC, ZNF697, MCM3, TOR2A, ZNF30, TENM3, POGLUT2, TMEM212, TMEM11, AJAP1, KTN1, FOXM1, GRM2, LYZ, MAPKBP1, RAB3IP, FNDC3B, ZBTB11, BRMS1, NDC1, GADD45A, TPRG1, SF3A3,
RBMS2, TMEM242, SEMA4G, NIPBL, PPA1, ZER1, PRSS48, GLB1, BMERB1, ZBED6, MEX3C, BORCS5, VAMP1, EEIG2, SLC71A2, SAFB, XRN1, SELENOK, EPHB4, NOL3, REP15, SYF2, RTCB, CSDE1, SCAF1,
PHACTR4, DRD3, FAM53C, VMAC, ACBD6, CES3, SLC38A4, TMEM179B, AGAP1, ARHGAP27, DVL2, PNPO, EPS8L2, ZNF575, TBL1X, H2AC14, JADE3, CNKSR3, SLC39A9, DUSP28, FSIP2, ANAPC15, COMMD10, TRAPPC13, LSM8,
WASHC5, DRAP1, IER2, PARP4, TRIM35, MGAT5B, HMGXB3, ZNF69, PXMP2, ENKUR, ADRA1D, COQ8B, ACTG1, VSNL1, CKS2, OSBPL9, NSA2, PRKCZ, INTS7, CLDN15, FHL2, ERF, PITPNM1, SLC16A1, SCRT1,
MDH2, NUP42, DHODH, POLR2C, NDUFB11, TYSND1, FAM43A, KRT10, MDC1, SORD, NEMP1, ATP5MF, SERPINA10, SRRM3, POR, TMEM45B, GALNT4, HNRNPAB, TOB2, PTGES3, ZNF318, RBMX, MEIS1, ROM1, ZNF658,
ATP5F1A, MOB1A, EFNA4, CASP4, SUPT3H, ABHD17B, PPP4R1, RBM8A, C19orf25, ACTN4, TP53, ALKBH6, KMO, RAB9A, SLC13A3, SPAG8, HDLBP, PIK3R1, ACSM5, KCNK12, PACSIN2, ULK4, EGFL7, HOXA4, AUTS2,
SKIC2, MEF2B, GPN2, CAB39L, TBC1D12, USP47, ZNF277, PDGFRL, ATP6V0A1, IMMP2L, POLQ, BCLAF1, CNOT6, ZNF668, LRRC57, AGBL3, BAP1, DPH7, CCDC7, NDUFS4, TSC22D1, GGA1, BEND6, CUEDC2, RMDN1,
GALNS, ARAP1, SMIM20, DHRS1, ZNF341, CMC1, XPR1, TMBIM6, GCNT2, NOP16, FGF18, KCNH4, TMEM132A, INO80D, GZF1, ECPAS, VRK2, GPHA2, NDUFA11, MRPL20, RCCD1, PXYLP1, EIF2S3, DCTPP1, HERC3,
QTGAL, PLK4, CFAP126, CACNA1A, TEDC2, GBP2, LRRC37A3, MEST, BEST3, KPNA2, MRPL2, VPS33B, H2BC15, TMEM38A, ZNF449, TMEM59, HINT2, SLC11A1, ARPP19, BZW1, CLDN14, SOX5, SLC27A5, PLCD1, BBS7,
PIERCE1, DEPTOR, SHB, MTAP, CEP120, ANTXR2, COMMD1, TMEM254, UPF1, HMGCL, ZNF644, PSMB3, CLIC3, FBXL13, WDR73, TMEM60, SKI, PDZK1, MRPL46, SLC35B4, RSPH1, FTCD, CHFR, MRPL28, NF1,
STOML2, GAK, IL23A, BLM, IDH3G, MINDY2, INKA2, MTBP, MFN2, NUCLEOLIN, TFR2, COPS7B, ADAT1, SLC7A7, CITED2, EDC4, RAB14, MRPL53, SMLR1, KCNC3, MRM1, UBB, RBAK, GBX2, SMARCAD1,
ARL16, ZNF706, ZNF300, SMG6, PCYT1A, SOX9, METTL26, IGF2R, TOM1L1, PAM, CARD10, TSEN54, U2SURP, GPN1, HSD17B11, RBMXL1, MED1, SERPINA11, GEN1, DTD1, ITPRIPL2, DEPDC7, CENPH, MRPL18, LCLAT1,
DNAJB1, TRAPPC9, TMEM191C, NDUFA8, LRRC8A, ANTKMT, CWF19L2, PREB, DDIT3, SHF, NOTCH2NLA, UBE2O, VCPIP1, LPGAT1, COL9A2, SH3GLB2, CALCOCO1, ANKRD28, CASK, PIMREG, CACNA1G, SLC22A31, KCTD9, EIPR1, RC3H1,
RSPH4A, VGF, TMEM245, RASSF3, LBHD1, CUL3, HINFP, TPRA1, PAPSS1, SNIP1, AEBP2, ZNF816, GSK3B, LONP1, NCBP2AS2, SLC37A2, CHMP5, LRRC71, SMC3, RNF220, RBBP8, HMGN1, HIF1A, SEC14L1, EPB41L4B,
RBBP5, NAA38, CLASP1, HP, FOXJ1, LARS2, ZNF555, RGPD8, ASAH2B, TET1, ELOA, UBR3, ITIH1, EIF3A, STPG2, LYSMD1, SAT2, SNRPA, HOOK1, PACRGL, SLC40A1, TBC1D15, DKK1, SH2B1, METAP2,
APOBEC3D, AGTPBP1, MZT1, ZNF165, PPP1R12A, MAGI1, SEZ6L2, ONECUT1, TIFA, FAM220A, CNN3, PAIP1, RNF19B, AKR1C3, MBP, NT5M, CARMIL1, RAD51AP2, ZNF419, SERPINB9, SLC2A9, RARS2, SRC, FAT1, PEG3,
ABLIM3, ABCB7, DUSP11, CASTOR3P, DCTN1, GLG1, CATSPERD, TTLL12, SYPL1, PPM1L, TIMM23B, CCL15, OSBP2, GRAMD4, NDUFAF5, CCDC9, MIXL1, LGR4, CELF1, MAST4, FARP1, SNRPD1, PANX1, ANKRD53, RPS20,
ADPRS, LDHA, ARMC7, DCTN2, TPP2, EXOSC1, MRPL13, GIPC1, ELAVL1, HLTF, ELAPOR1, GFER, ZNF554, TFRC, CDC5L, HSPA2, RNF215, NDUFAF2, MYO5C, THNSL1, RELB, SLC38A1, MRPL14, LIN54, TPGS1,
SMPD3, APOC2, BCO2, ARPC5, LSAMP, PFKFB2, H1-10, PLEKHM3, EIF3F, DAPK3, DLST, ATG4B, DEDD2, EGLN2, UBA6, PITRM1, NUDT13, TMEM170A, HADHB, CCDC127, PAK1, HAUS8, PPP4R3B, MYCBP2, NDUFB5,
SLC17A6, NTAN1, PCK2, AAMDC, SMC4, CTSD, TTC23L, TMED7, EIF3H, NOCT, SERHL2, HNMT, VAV3, TMPPE, SGO1, MCMBP, CHN2, ITGB1, ZNHIT2, APOL3, FAM185A, SLC7A6, RAB11A, SUSD2, FGA,
YWHAG, CDC123, ESCO2, AKR1C1, NDUFB1, RNF2, TM2D1, FBXO6, SRSF4, COASY, EIF4B, ART5, PXDC1, FNIP1, EIF2A, EDDM13, ETV4, SULT1A2, EXOSC8, SNX4, TAF11, ABI2, DNAJC2, EPOR, PGGT1B,
GALNT2, BIRC2, PTTG1, VGLL4, ATP6V1G2-DDX39B, DYNC1LI2, KLHL38, BNIP1, FERMT2, BCL3, SLC16A10, ZNF354A, NME9, DMAC2, NAXD, TCF12, MC5R, SLC39A3, R3HDM2, SRPK1, FAM117A, MYLK, TEAD4, EFL1, TTC28,
VKORC1L1, CLPP, CCDC186, HPR, SENP3, H2AJ, OSBPL8, PIGF, CRY1, REEP5, SSUH2, MCM8, USP12, MAFF, CKAP4, ATP7A, DNAJC25-GNG10, AKT1S1, SDCBP2, CERT1, SH3BGRL3, SLC1A5, TARS1, SFSWAP, ITPR1,
SKIC8, SOS1, CDCA8, ENPP1, FIG4, RNF43, HASPIN, DSC2, RPS27A, CEMP1, TREH, KLF11, PLEKHH2, SOCS3, IKZF3, ROCK2, NR6A1, UGGT1, TXLNG, STIM2, UBA5, SBDS, STX16-NPEPL1, POP1, DHX32,
CBFA2T2, PLEKHA3, NELFCD, ANAPC5, PKIB, TRIM23, BRF2, FAM3C, ZNF652, HBP1, MRPS18B, PRUNE1, CCDC85A, ZNF70, BABAM2, MAP1S, B3GLCT, MAD1L1, TSPAN3, PRIMPOL, FNDC3A, BOLA1, CDC42EP1, SMIM13, XPA,
SNRPF, PSMD1, ACTN2, WDPCP, ANKRD13C-DT, ABCA10, UTP11, NAT10, NCKAP1, ZNF267, NKX2-1, AFG1L, SLC14A2, BMF, MTR, VASN, NAA15, ZMIZ1, CDK13, CGGBP1, NEK6, CDKN3, IRS1, CCL15-CCL14, EIF6,
MRPL50, MAPKAPK3, C8B, AZIN2, GABRE, CDIPT, NOMO3, XPO7, ZNF112, MAP2K2, NR2F1, H2AZ1, BCL9L, GTF2B, EIF4A3, SCAPER, ERLIN2, ZBTB21, GARS1, TYW1B, FTCDNL1, KDM6A, AP1S1, CCNT1, RAB5A,
SP140L, MRPL19, NSL1, WWTR1, INTS2, TM9SF2, DSTYK, UBXN4, CYP4F2, EIF1AY, ALDH3A2, FANK1, L3MBTL1, ADGRB3, UBQLN4, SIN3A, ATP6V1G1, TRIM24, COMMD4, CFAP53, ACOT6, TMED5, EIF2B2, CIAPIN1, TUFM,
FAM86B1, BRIP1, PRDX2, H3-3A, WDR7, RFT1, CCDC92, CASP3, ENTREP3, ACAP3, MOXD1, MPP1, TNNT1, PRRT1, ATP10D, GTF2E2, PPIF, MRPL36, KCTD5, ESRP2, BUB1, LSM14B, BCAT2, RIOK1, SOX12,
NUMA1, RPS29, NDUFC1, TOMM70, MRPL58, SCN4B, SIAH1, RPS17, CES1, EIF4EBP1, MSX1, METTL14, UBE2E3, ZNF232, HSPA1A, IFNAR1, ALDH1A2, PDE8A, PLCB4, SEC22A, DLG3, LMO4, UGT2B10, GGH, COQ2,
TFF1, TRAF6, KRT7, LACTB, NKAIN1, ADGRG7, BCORL1, ENAH, DYNLT3, DERL2, YKT6, SCRN3, ZBTB37, MAIP1, OMA1, DMTF1, OAZ2, DST, USP10, ZNF460, HNRNPU, MSMO1, FPGT, MYL12B, PODXL2,
SUCLG1, CPNE4, KBTBD6, NEK5, RBM19, RPS6KA2, RANBP10, NDUFV3, HMBOX1, NCSTN, MIDEAS, RPS15A, C1QTNF6, GTPBP3, CLCN6, CDKL4, ATP5MC1, LRRC46, ESYT3, RNF185, RPL38, PCDHGB6, SLC9A5, CCDC15, ZNF692,
LRCH1, CHD8, INPP5A, SLC33A1, SHLD1, ZBTB49, FEZ2, SMCO4, EIF4G2, UBE2N, ZNF322, ZNF782, NPAT, PACSIN3, LRRC45, CEP128, MAU2, STIM1, SLC25A36, APOL1, RPTOR, CIAO1, ZNF143, DNTTIP1, BHLHA15,
ZNF572, IRF2, LPCAT3, FMO4, CDPF1, TAF4, PFN2, NPIPB2, FKSG59, ZNF845, NT5DC2, CLCN3, CHSY1, AP3B2, TIMM10B, SERPINB1, MED31, SEC23A, YPEL3, KRR1, TTBK2, FAM8A1, GSX1, COPS5, FBXL2,
LSM10, GPBP1L1, APOLD1, DUSP22, ANKRD13A, SULT6B1, SPIDR, PPP1R3E, ZNF253, FBXW4, VKORC1, ZNF169, SEC22B, GFI1, MRPL30, MKNK1, TMEM138, TRIP11, CALM3, ABHD4, CETN3, GRPEL1, PCDHGB2, BLVRA, RPS24,
CXCL2, RXFP4, SLC66A3, SCG3, ATP2A2, ING1, TMT1B, FBXO36, LRRC8B, TMF1, KLHL21, MYO15B, ARHGAP4, MTFMT, CWC25, MRPS18C, TRIM29, HYCC2, RAD21, NKAIN4, NR3C2, SEPTIN7, ACSM2A, ANGPTL1, SLC35B1,
SLC12A1, MSRB1, HNF4A, NPRL3, NR1H4, ZNF140, DUSP19, SRGAP3, MGRN1, HOXA5, DNAJC18, PWP1, EIF2B4, TMEM87B, LMTK2, ZCCHC2, NR2C1, SMU1, KANSL3, TUBGCP5, BCR, GGCT, C3, FAH, HGS,
RPL39, ZNF814, MTNAP1, C1S, NECTIN2, RANGAP1, MORC2, ZNF394, TMEM250, NFXL1, STRN3, CDK5RAP3, MCTS1, TMEM131L, NLRP14, ENTPD6, CD22, CPNE1, SRSF7, RASA1, PDE3B, TRAPPC8, ANKRD9, USP3, KCTD16,
CFAP410, LRSAM1, SNU13, HSPA1L, TMEM167B, MCU, ARHGAP24, POLD1, IL1B, PTPN14, TEX10, XRCC2, MIPOL1, CEP41, PANK3, CCNC, CDK6, SLC35E2A, ACSL3, GMFG, MED6, ANKRD23, DYNLT1, AHSG, RNF115,
SCFD1, AP4S1, SLC67A2, SPA17, TST, ADH5, CENPC, STN1, SLC25A26, MRO, QKI, FLRT3, ARID4B, ANKRD54, MTTP, PEAK1, ZNF799, IL32, ARMCX5, PCDHA3, ACKR2, FDXACB1, ANP32A, TMC6, DOT1L,
ZNF773, ADH6, ZNF410, SLX9, UBE2F, THRB, ZSWIM3, YARS1, HNRNPH2, KIF21A, KIF15, USO1, SPATA6, TMEM184C, CDADC1, MIEN1, ZNF329, ZNF709, RGS3, DYNLRB2, DNAH14, FBXO4, CCAR2, SPPL3, GTF2H5,
AVPI1, IL13RA1, SRCIN1, KIF22, NLRP12, MRPS30, SMARCA2, NOMO2, MARCHF4, C17orf75, POLDIP3, MTFR1L, GPATCH3, P2RX4, HEBP2, CEP112, PRPF6, TRPV2, SCFD2, PNPLA7, LDB1, GPAM, PML, CHD4, CD19,
HSD17B2, DAG1, KLHL26, DHRS2, TJP1, NDUFAF3, JPT2, RAB11FIP5, LOXHD1, TMEM87A, NEK1, MRPL12, RPL12, CYREN, DENND4A, TCFL5, ARL6IP1, ANXA4, TTLL11, PPP1R3D, LIMD1, TIPARP, ASF1B, INTS5, ECD,
PHKG2, AGPAT1, ARID4A, C1orf105, CISD2, ZKSCAN5, SMC6, S100A11, AKR1D1, NOMO1, VARS2, NOL6, OGFOD2, VPS36, PDE9A, MSANTD3, CSNK2A1, METTL1, TRIM41, OLFML3, ZFC3H1, CIMIP6, FUZ, POC1A, ZNF808,
RGS17, PMF1, GNPDA2, KLF5, UPK3BL1, MAN2A2, TMEM63A, ARHGEF1, FLVCR1, PCSK1, PLEKHJ1, OGDHL, PDCD11, SUFU, CCDC59, YDJC, SLC38A12, MCL1, TRIM31, LMNTD2, UNC45A, ADCK1, TDRD7, NABP2, MAT2B,
PRRT2, EIF4E, PRKCE, ATP5ME, RELA, MTARC1, FGGY, PIH1D2, ATAD2B, ARRDC3, SYNJ2BP, DDC, METTL3, PSMD10, EXOC6B, NPHP1, NAA20, CSRP2, GHR, PNRC1, ELN, CHMP4C, NCOR2, ABCC5, PEDS1,
ZNF830, FRS3, HPCAL1, SMG8, EXOSC4, ANKS4B, AKR1B10, GAREM1, PPP1R1C, CUL4B, GCC2, BARD1, HLCS, CALM1, ZNF28, NR1D1, RNFT2, SUOX, KLHL24, IFT56, DYNC1LI1, SCD, FCGRT, LRIG3, SENP5,
NBAS, TENT4B, DRG2, MEN1, USHBP1, SLC37A3, COA3, TMEM134, ERVK3-1, MAP2, RPF2, GPHRB, KLHL2, ARHGAP26, LIAT1, PPP1R3C, ECE2, RRP9, MB, TNFRSF12A, UBA2, MACF1, GOLGA7, MYL6B, PHF8,
MYO1C, LZTS2, RFESD, ZGRF1, CCDC83, EDA2R, TGFBI, SLC14A1, ATP1B3, NUP155, NUP107, MDH1B, XBP1, TRMT11, SLC30A9, GTPBP4, SKA3, IFT25, ORMDL3, POLL, EMID1, PIBF1, HFE, RARS1, ANAPC16,
DPF1, CCDC12, AARS1, HARS1, PRKAA1, TMEM65, UQCC3, NME7, NIPSNAP1, SCAI, RNF13, SNRPE, KAT7, WBP4, FAM228B, ACBD7, TLCD5, GCSH, SLC41A3, DDX41, GPR17, HCFC2, ABCC2, CABLES2, PLEKHG4,
MARK3, CD63, ADGRG3, LGR5, COMMD7, RBM22, BIVM, ZNF14, MED24, MSANTD2, ATF2, TAF10, NXN, EEF1AKMT1, KBTBD7, DGKE, METRN, ADAM28, FBXL17, CNOT9, CLMP, GPX3, RRAS, SGPP1, RBM10,
SPOCD1, FADS3, MCF2L, C19orf48P, CDKN2C, RRS1, VIL1, PIM3, C15orf61, CENPT, KDELR2, TCOF1, NFKBIL1, CDV3, UBA52, SCN4A, SCO2, SH2B3, MPST, GOLPH3, RILP, CPLX3, RPS27L, RRAGA, AKR1A1,
EMC2, DENND10, LPAR6, RPS6, KRT10-AS1, SRSF10, PMPCB, NUDT7, ARFGAP3, NEU4, RCBTB1, SLC22A8, SMC2, PHF7, ABR, STK3, CEP78, KNL1, WBP11, RSBN1, ARMH4, SMIM8, UTRN, CERS6, GOLGA3,
NIT2, TGDS, TGM2, ZNF34, GRB10, BMAL1, DDX10, SLC26A6, SUGCT, RPL29, TAFA2, RAPGEF2, ZFAND1, MAZ, TMEM14A, CBR1, PDIA3, STAM2, MDK, ZNF468, CUL2, UPF3B, PAAT, APTX, MAP4K5,
DENND4B, PFKFB1, PKP4, PLEKHA5, MAPRE1, SDHA, SHBG, CA8, MON2, ARHGEF37, TMEM259, TTC4, TREX1, FEZF1, EEF1AKMT2, RAD54L, SLC25A16, NRAS, ZNF653, LTN1, POLR3K, TBC1D25, ALDH7A1, PRRC2A, STAT2,
HSPB7, C1GALT1C1L, ATP2C1, ONECUT2, MSMP, RAB30, NSMCE1, ZSWIM1, ZC4H2, SF3B1, TMEM14C, KIAA0319, SCN3B, TMEM62, SPAG7, CAPZA2, PPM1K, FAM13A, ANKAR, TCAIM, NACC1, TNPO2, ACTR6, GFM2, HAVCR1,
TOMM20, ECH1, E2F1, LYSMD4, PHF20, KIF18B, BRMS1L, USP15, PROCA1, RPL27, EDEM1, ICAM3, CYSRT1, LARP7, NANS, RNF111, GSN, MIA2, PRRC2C, GNL3L, THAP12, DPF2, KIAA0513, GCLM, NCAPG2,
MKLN1, GSDMD, PLA2G12B, NR2F2, ABCF3, MARCHF5, BCAS4, NQO1, FLT3LG, NRM, ARHGEF17, RIDA, ZNF439, GALM, SVOP, KCTD18, VPS4A, SAA4, PDCD1, EDEM3, LRRC8D, EXT1, ZCCHC10, CPSF2, SEC31A,
CCDC102B, AMOTL2, G3BP1, TIGD4, URB1, PTPRK, SDC4, MAD2L1, DAPK2, PPFIA4, PRPSAP2, CHD6, PPIP5K2, ARPIN, FNBP1L, ARHGAP17, TRADD, PRKD2, MRPS23, FAM32A, MRPS9, NOAZFP, NKIRAS2, PPP1CB, NIFK,
GORASP2, CLTA, PTBP1, YIPF5, KCTD8, FST, CCNT2, DCLRE1B, PLRG1, CPNE8, NCOA2, TCF3, PSME4, SOX2, NKD1, DCUN1D3, DQX1, MOCS2, TNFRSF8, TRIB3, CEP131, CRADD, CST3, C1orf50, CCDC88A,
TAS2R14, CNTROB, ZNF66, CLIC1, MEP1A, ZNF337, WAPL, ATP5MG, PDLIM1, CPE, ARHGAP11A, TMEM186, TNFRSF10D, CCR10, ASXL1, NDUFA10, MDP1, CCDC121, HMGXB4, TADA1, IRF2BPL, NAPB, SLC10A7, IREB2, ZZEF1,
RPL6, MARCHF6, SMO, PRELID2, PGM1, ABL2, PDHX, FIGNL1, MED18, RCAN1, UBE2F-SCLY, HK2, RPL23, VPS26C, RXRB, SAR1A, RHOA, LRP10, POLR3A, UTS2B, CRYBG1, RUSF1, TULP4, PCDHA4, PEX5,
PCDHB9, GSE1, ATF7, ID2, SEMA4B, TRGV1, ST7, ZNF383, HEATR1, ARL5A, NDUFA9, RBP1, DUSP1, SMARCD2, HIRA, NRBP1, IBTK, MGME1, CKAP5, KANSL1, NFU1, SLC22A23, NONO, ITFG2, CCDC175,
PIK3CB, WDR18, RBM34, TYW5, IGLV1-47, ATP5MJ, ZNRF1, MICU1, DHX8, YRDC, TAMM41, TNFSF12, ST7L, SLC25A25, USP6NL, NOP56, RNF141, AXDND1, PTBP2, DERA, UTP3, GOLGA4, RASSF4, MOCOS, TMEM50A,
WDR5, ACOX3, ZSWIM7, MYL5, CAGE1, HAAO, ARLN, ZMAT1, NEIL1, ZNF687, CC2D1B, ALDOA, SCAMP3, LMNA, DDX59, SOCS6, GRAMD2B, C5AR1, ABI1, CENPL, ITSN1, AKAP11, HSDL2, TDP1, RBM7,
SPTB, RRP8, NPDC1, CHD9, HMOX1, GLDC, CDKL5, NOXA1, NDUFV2, HDGFL2, KCNH1, CHCHD3, YBEY, NCBP1, ETV6, KANK1, NDRG2, CD2AP, CDKL1, GCNT3, TRBV14, PGRMC2, FTL, DDI2, GANC,
GINS4, NUP210, DLX6, TARS3, BRD8, CYCS, NUDT9, EVPL, CORO1C, ZNF182, ALAD, GINS2, CCL16, SLC4A8, CAST, MTMR14, ZNF317, PSMG1, BDH2, TINAGL1, UNC13B, CTNNB1, PRPF4, TRAPPC5, GLUD1,
POU2F3, SLC2A3, LMNB1, ARHGAP33, CHST13, HNRNPLL, MAK16, PARP12, VPS53, FXYD6, CDC42EP2, MBD1, MRPS14, SSB, NPR3, PDXDC1, MTMR11, ANKHD1, SESN1, CT62, SLC44A4, ZCCHC9, ASPHD1, GAS2L3, TEPSIN,
TYW1, ERGIC2, MBD6, CCDC71, SHH, KREMEN1, SOCS7, TTLL13, GLIS3, ZNF574, INSIG2, YIF1B, SLC22A9, NDUFA2, FBXO21, GOLGA1, ITCH, TNFAIP3, GTF2F2, MFSD12, VPS26A, NUP133, FBXO28, F2RL1, HMGN4,
SHFL, PRKCSH, ZNF625-ZNF20, CDKN2D, UBAP2L, NMRAL1, CEP70, TASP1, ZNF76, TINF2, RALGAPA1, COPS8, MYO7A, NAIF1, TBC1D22B, CFAP68, UBR1, HNRNPC, MRPS31, ZNF670, IK, TPRN, LOC441493, PEMT, PDP1,
EEF1B2, CREM, SMIM26, TACO1, ZC3H3, LDLR, VPS45, RPL22, BRI3BP, IGLV1-36, MRPL3, ZBTB20, MAPK1IP1L, IP6K2, TAB2, CD7, ZNF557, NAALAD2, TMEM140, MARCHF7, GSK3A, BDH1, C1QTNF1, SELENOT, SRSF2,
CA11, MTG2, CASP7, ZNF227, TTC3, SH3GL1, NRIP1, BLOC1S6, CHAF1A, PPM1F, SENP8, SLC35D2, TESK2, F5, PCLAF, CLHC1, RPL22L1, SALL2, OXSR1, EMP2, MTERF3, RAPGEF4, UHRF2, ABCC6, MBNL2,
TLCD4, TTLL6, UBL7, WDR81, EXOC1, OSER1, TSKU, MAVS, LZTR1, DNPEP, YWHAE, SERINC5, TRPC7, NUSAP1, SLC25A12, ASPH, TKT, TET3, CDC40, ZNF585B, SLC8A2, RUFY4, LUZP1, SEC61A2, PPP1R8,
ATPAF1, ZKSCAN1, TRIB1, WDR47, SLC12A2, TAOK2, ACYP1, ICA1L, ARMC5, ATP7B, NID1, YBX3, NUP54, GSDMA, TYRO3, N4BP2L2, KATNBL1, RNF216, HNF4G, TAF12, ZNF248, TESK1, ZNF638, AFG2B, TRIP4
